Gene set: UHO1
Species: Homo sapiens
Database: Harmonizome dataset DepMap CRISPR Gene Dependency
Description: Hodgkin Lymphoma cell line (Cancer Dependency Map)
Link: https://depmap.org/portal/cell_line/ACH-001685
Set type: cell line
Association: gene-cell line associations by sensitivity of cell line to gene knockdown
Measurement: relative cell proliferation

Genes (425):
IL13RA1, IL4R, STAT6, PDGFB, PTPN2, REEP4, ZNF813, VN1R4, PSMB8, XAGE2, BATF, REL, IKZF1, TMEM64, SANBR, DAGLB, HES2, DFFA, H2AC1, PSG8, SLC17A4, TSPYL4, BCL11A, ZNF253, PSPN,
TCTN1, B4GALNT4, WIPI2, ALDH18A1, C16orf54, TNF, KRTAP10-11, AKR7A2, NFKBIA, JAK1, SH3PXD2B, APBB1, UBE2F, SLC35G6, COMMD1, NBL1, PAGE2, HADH, GRINA, ZNF28, TNFSF9, PAFAH2, NFKB2, SEC24A, MMAB,
OR2M3, ACTRT2, BTN3A3, JARID2, CCND2, ZNF416, ATF5, CDPF1, STX3, KIR2DL1, SDF4, TMEM190, PDLIM1, C8G, ST8SIA4, LPA, ARHGEF19, KLHL7, IRF4, SRPK1, UIMC1, CCDC9B, RTL3, ZNF551, MMP28,
SP140L, BMP8A, LCE3C, JHY, LDAF1, ZNF705B, ATP1B2, TCAF1, DKK2, GSTA1, MAS1, DCLK1, RAVER1, GALP, CCR7, SLC17A2, CCDC73, LMCD1, KCTD2, METTL2B, ACOT12, RNF17, OR5AC2, HERC2, KLHL21,
FHOD3, PRR22, LYPD6B, TM4SF5, CPQ, STXBP1, ZNF582, CEP170, USP17L13, PRMT8, USP17L10, GTSE1, CLEC18B, PIGB, RANBP6, TNFRSF6B, IL12A, KIF3A, OR2M4, IFNA4, TRIP6, SYCE1, OR14J1, TRPM1, HSD17B1,
TCEAL9, EZH2, ZNF766, FAM20A, ACAN, GPR26, DHRS4L2, ZNF613, GATA3, MUS81, RNF41, ZNF479, SRI, GAS2L1, JTB, DENND11, MFAP2, NRSN2, EZH1, FAM131B, UBE4A, TNFRSF14, CCNT1, SLC17A8, MDM4,
IAH1, PRG3, EPB41, KRT24, CPPED1, ATXN2L, LILRA5, GRM5, OR2V1, KBTBD3, AKAP9, CLPS, VWA8, MAGED1, CNTD1, ADAMTS16, RP9, PHKG1, PRAMEF20, CEACAM3, VPS8, MARCHF6, MPPED1, ARL2BP, MYOZ2,
TNFRSF1A, PPP3CA, KLK9, OR1D5, SLCO3A1, OR6B2, HLA-C, KSR2, NAT8, PDPR, ATG13, ZZEF1, PKIB, RIBC1, NFIL3, TMEM91, NPHP1, TVP23A, CD320, BRME1, RMDN3, PPIG, SCX, ZSCAN1, TMEM181,
PKN3, DDX19A, OR2H2, PIGF, CELA2A, INHA, TTC12, EXO1, SUSD4, ZDHHC7, OAZ3, PTF1A, OR5I1, NUP188, FNDC10, GSTA2, MYL11, MINPP1, RAB9A, SPRR3, SAMD7, GON4L, BLTP3B, GRM8, C1QTNF3,
CSRNP3, ZNF202, CYTL1, ACSM2A, AJAP1, AKAP3, HOXA3, PLG, VPS37B, ITGB1BP1, MYPN, KIAA0232, RADIL, PROCR, VLDLR, LY96, HECA, LRRC26, MRAP, OR6N2, PUS10, CCL7, KHSRP, OR13F1, TNXB,
FAM135A, LCE3B, TENT4B, NOSIP, BTN2A2, UTS2, NKAIN1, OR6A2, CCDC85A, RGPD4, AAAS, TAS2R30, PCDHB12, CLCC1, GATAD1, TLR4, TSPAN5, H4C5, CCDC33, BRAP, CDKL3, TMSB4X, CEP250, FCAMR, SLX9,
LPIN3, ABCD2, CPN2, MAPKAP1, TNIP1, SLC20A1, KRTAP5-5, VKORC1, DND1, CHL1, EGLN2, FRG2B, H2BC3, IFI27L2, STEEP1, AADACL4, KCTD9, SH3BP5, OR51I2, SLC35F1, GAMT, GRB7, CYB5R1, SECISBP2, ZNF174,
RNASET2, KRT15, TEX9, PKNOX1, LRRC56, NMNAT1, CERCAM, GLDC, TBCEL, GOLGA6D, CTSS, FCSK, NFATC2IP, CCDC180, DVL2, CHRD, AZIN1, TBX1, OVOL2, UNC13D, CDH5, PRAMEF11, AK2, CCDC88A, SP110,
BEAN1, TMX4, ATG14, MMP2, SOCS5, GOLGA6B, ZIK1, RER1, SEPTIN14, ZBTB37, PRKCB, RILPL2, PSMF1, HSF4, SLC4A9, GRK3, ARRDC5, PRKX, CEP55, BCL2L11, TBX6, OPRL1, PSAPL1, PAPPA2, TEF,
PIWIL1, PIK3CD, NUP210L, FBXW4, MTA3, PTGER1, PRLHR, OR2M7, PEX10, LCE1D, TRPV4, TMEM45B, LRRTM2, PLOD1, ZNF763, GSTT2B, GNAL, RSRP1, GFRA3, TGFBRAP1, FBXO36, ARHGEF5, DCT, KPNA1, ZNF222,
DNAL4, MAGEA1, TAFA1, PRSS22, FAM161B, HMGN3, HORMAD1, NXNL1, TMEM86B, SLC9A8, GCKR, HDDC3, BAG2, GOLGA8N, HILPDA, ZMYND15, FBXO39, OR5T2, ZNF468, CYP1A2, LRRC3B, FAM162A, ST6GALNAC4, RAB1A, CEP57L1,
STRA8, SIGIRR, FAM162B, A4GALT, LYPLA1, CYP2W1, PRAG1, KLRG1, CARHSP1, RBIS, TNRC6A, C16orf95, NADK2, APOBR, FAM174C, TMEM230, XCL2, OR2T8, EFNB3, FLOT2, SNX19, HEG1, FUT5, HIRIP3, RNFT2
